Relations of Homo sapiens PDE1B in MSigDB transcription factor motif sets, through Pathway Commons

PDE1B has its expression controlled by CEBPB; CEBPD; IRF7; JUN; MYOG; NFE2.